Relations of Homo sapiens FOXH1 in MSigDB transcription factor motif sets, through Pathway Commons

FOXH1 has its expression controlled by ELK1; GATA6; RFX1; SP1.